Disease: adrenocorticotropic hormone deficiency
Species: Rattus norvegicus
Database: Rat Genome Database disease ontology annotations
Description: A hypopituitarrium that is characterized by a decreased or absent production of adrenocorticotropic hormone by the pituitary gland.
Identifier: DOID:0080150
Synonyms: ACTH deficiency; IAD; isolated ACTH deficiency; TBX19-RELATED CONDITION
Parent terms: is a genetic disease; is a Adrenal Insufficiency; is a hypopituitarism; is a hypoglycemia
Evidence codes: ISO sequence orthology; ISS sequence or structural similarity

Genes annotated directly (2):
- Tbx19 (T-box transcription factor 19): ISO from OMIM; ISO from ClinVar PMID:12651888; ISO from CTD PMID:16390921; 1 more
- Ep300 (EP300 lysine acetyltransferase): ISO from ClinVar PMID:17299436
